Gene list: IL6R-AS1
Species: Homo sapiens
Database: Enrichr library lncHUB lncRNA Co-Expression
Set type: genes whose expression correlates most with the named gene across public RNA-seq samples
Resource: https://amp.pharm.mssm.edu/lnchub/

Genes (100):
CLYBL, NR1I3, DHRS4L2, FN3K, SLC2A2, TMEM176B, DECR2, PIPOX, COQ10A, BHMT2, SULT2A1, FAH, MRPL46, ATOX1, FTCD, SERPINF2, ETFB, NDUFA2, AOX1, ITIH1, GSTA2, CFHR2, RIDA, MLXIPL, KLKB1,
GATB, IL6R, ECHDC3, HMGCL, ACSM5, SERPINC1, GSTA1, CYP4V2, SOD1, FMO4, NUDT6, MOCS2, DAO, DDO, TMEM143, PROC, APOC3, OSGIN1, GSTA5, SAT2, DPYS, AGMO, PECR, F10, FTCDNL1,
HAAO, CCL16, ABHD6, RBP4, CPB2, GRHPR, APOC4, DEXI, ECI2, SIRT4, KLF15, HINT2, MST1, LDHD, MTARC2, GNPTG, KHK, NR1H4, TMEM120A, ACMSD, APOC1, MTHFS, SLC27A5, QPRT, ST20-MTHFS,
HAGH, HGD, AMBP, NUDT7, EPHX1, RBKS, ABCC6, IL27, UROD, ALAD, RGN, TACO1, TEX56P, ALDH1L1, CGREF1, UPB1, IDNK, RARRES2, PXMP2, GAMT, HJV, NDUFAF1, CYP27A1, ACBD4, FUOM
